Organism: Homo sapiens
Source: Harmonizome dataset GDSC Cell Line Gene Expression Profiles
Set type: cell line
Association: gene-cell line associations by differential expression of gene across cell lines
Measurement: gene expression by microarray

High expression (334):
PTPN18, USP2, OGG1, CXCR5, CD27, PTPRCAP, VPREB3, KCTD7, VAMP1, ZNF141, MFHAS1, GCHFR, KLK3, TACC3, PMS2P1, POLD4, PMS2P3, LRRC32, KLF12, RNF8, CCDC28B, SMARCB1, KLHL18, CD72, RBM38,
DPEP2, BFSP2, HNRNPK, CAMP, IGHD, CD79A, TERF2, PHB2, KCNN3, NEIL1, ZNF589, TRAPPC6A, MEF2B, ALOX5, UBE2O, MYO9A, MAG, SLC2A5, TBC1D1, USF2, ICOSLG, UCP2, PRX, CCAR2, RALGPS2,
PYY, PRKRIP1, HDAC1, IFI30, GGA2, ATP6V1A, FAM117A, ELL3, CD52, FOLR2, ARPC5L, ATP5ME, IGF2BP3, HIGD1B, FBRS, POLR2J, NAT10, GDPD5, DNAJC3, BCL6, CD180, RGS19, PEX5, UBA52, SEMA4A,
CCT8, HMGN1, CD83, SLC2A4, ORAI2, CSK, BTK, UVRAG, IMP4, RABGEF1, GRHPR, ATP5MG, SYNGR2, HLA-DMB, TONSL, HCRTR1, RASGRP2, DUS2, DHX38, ATP5IF1, TRA2A, TBC1D4, VNN2, RNF44, LAPTM5,
G6PC1, UCHL3, AP1B1, EIF3F, LTB, FBXL18, BPTF, BCL2L11, SPIB, HYPK, RHBDF2, CD79B, CSH1, GCNT4, STAP1, SERF2, HAMP, PRKCE, AIP, SCN4A, DDX39A, IRAG2, CYTH4, TIMM8B, CDK14,
ATP5PF, PLCG2, CNTN2, TECPR2, HTT, LTC4S, LHPP, TPCN1, BTG2, IGHG1, RGS13, CHD4, MAPK10, RPLP2, LPXN, EIF3B, CMTR1, GOT2, CD19, SEPTIN9, SORL1, CSN1S1, CRYBB3, GNL1, E2F5,
RBBP5, EMG1, SNAP23, CCDC88C, LIMD2, USP34, MFNG, POLM, FOXO1, HINFP, BLK, SWAP70, ESR2, PLCB2, ATXN2L, GTF2E2, IFNA13, CD1C, ASB13, LOC155060, RPS25, INPP5D, RNGTT, TSPO2, DDN,
DNAJC8, MKNK2, POU2AF1, DIAPH1, PNLIPRP2, GAPDH, MYBPC2, FAU, VCPIP1, POU2F2, HLA-DMA, RFTN1, MAST2, NCF4, STARD7, SYK, ARHGAP45, FASTKD4, CD2BP2, TMEM156, TPI1, HMGA1, RAB9BP1, DOK3, OTUD7B,
RPL29, WBP11, ITFG2, PDE6G, GHRHR, MAP4K1, POLR3K, SUSD6, GTF2I, BANK1, NPPA, EEF1G, ZNF318, AVP, ADORA2A, SLC7A6, CENPM, RSPH6A, STAT6, MCM3AP, DDX41, CACNA1S, MRPL48, FMO6P, ST6GAL1,
LSAMP, GPSM3, N4BP3, CIAO3, ENPP3, GNB3, MUC8, HSPA6, GGA1, TNIP2, SLC2A6, DENND4B, TRAF5, CD37, GJA8, DEPDC5, MS4A1, ZMAT5, CORO1A, OTC, RTN2, WAS, ATP6V1G2, IL10RA, AKAP13,
PVRIG, RPS6KA1, OSBPL3, SLC15A3, PPP1CA, CD40, KLRK1, RAPGEF6, ATM, CNOT2, NPM3, ITPR2, SLC43A1, LCK, TGDS, EFNA2, MAP4K2, RECQL5, FBXO41, NBEAL2, ICAM2, CLASRP, TSC22D4, INPP5B, MDH2,
WNK1, MRPL4, SOAT2, ACP3, SLC26A1, GATA1, PGLYRP1, OR1A1, ZNF76, ACTR3, ACTB, EIF5B, MEN1, GSTZ1, SLC35D1, GRB2, ODF1, PKLR, EIF4ENIF1, GGA3, CAB39L, PTPRC, CCDC69, GNG7, TOR3A,
ATPAF2, DGCR6L, FSCN3, CDK13, SIT1, SREBF2, NUP210, ZNF506, BCL7A, ATP6V1F, TBCC, WIPI2, GH1, AICDA, SLC13A4, NADSYN1, NRIP2, XPNPEP1, IGHM, VPREB1, ADAMTSL2, IRF8, LYL1, ALOX15, THG1L,
ABCB11, ARAP1, FGL2, MC5R, HSD17B3, CHUK, RPS20, IGL, DUSP2

Low expression (281):
ENTPD6, CHST12, GNAQ, RAD51D, TOR1B, VANGL1, MCTP1, LPIN2, KIF1B, NUCB1, YIPF5, SELENOW, MXRA7, ACO1, MRFAP1L1, AFF1, SIGMAR1, CRTC3, CPOX, PGRMC1, CERS6, DYNLRB1, SNX9, NEK4, CYFIP1,
SOCS5, ACTN1, PLPP1, PRKAG1, TTC23, HSP90B1, RCN2, NT5DC3, PDE8A, AKTIP, KIF3C, CDC42EP4, SFMBT1, ANKRD6, TANC2, ZMYND11, TRPC4AP, CCSER2, SASH1, CLOCK, ZFYVE21, SVIL, IGF2R, CASK, TFDP2,
PTPN12, SMOX, TMEM14A, WASHC5, OXTR, OPN3, SMAD7, LZTFL1, SPHAR, PCNX2, MICOS10P1, PANX1, MGST3, RCAN1, TJP2, CD151, TRAK2, ALDH4A1, SLC25A24, IL17RC, CDC42BPA, GATA3, PIGZ, PRNP, TMEM185B,
SUB1, TVP23B, POMGNT1, VPS37B, TP53BP2, CD1A, TSPAN9, ZNF629, PLEKHA1, DSTN, TXN, GNAI1, WSB2, RXRA, GFPT1, SMYD2, DCTD, ABCC5, TPTE, CREB3L2, RCN1, ACADSB, OAT, GTF2IRD1, RELN,
IFNGR1, ZFP64, ARFGAP3, ZNF222, SHB, LRFN3, ADGRF5, NCK2, UBL3, GSS, ARHGAP26, ZNF287, RNASE4, SEPTIN8, RIC8B, ANKEF1, SPRY2, ACKR5, ACSL3, CPD, IL6ST, PTP4A1, SNX24, FEM1C, LAD1,
TMEM51, SLC39A6, CD58, ZNF510, IFT88, PCCA, TOM1L1, PCYT1A, SYNJ2, OPTN, STAG1, STX3, UBE2D1, RNF139, H2AC17, TRAM2, TEAD1, FPGT, TBC1D8, SCARB2, TTC19, SOAT1, HP1BP3, PKD2, RYK,
ARHGAP5, TSPO, PTPRF, ACP6, GPR153, LGR4, SOX4, VWA5A, FBXO3, DPY19L4, ANXA5, PYGB, DST, CENPO, DLG5, FBLN1, TMPRSS15, HECW1, DPY19L1, ALDH3A2, SDHAF3, RRAGA, ACAA2, PNMA1, UXS1,
MYCL, CDC14B, IRS2, WFS1, DRAP1, AGAP1, EPB41L5, PEMT, ZNF74, TEX2, FNDC3B, WDR70, SLC30A9, CHRNA9, ANXA2, ZCCHC14, GLT8D1, MPP3, NEDD4, ANXA2P2, IFNA14, DLC1, ASAP2, SPTBN1, ARID5B,
CLU, FGF1, TNK1, AKAP7, ACVR1, USP46, SOCS2, FZD7, SDCBP, CAST, MRTFB, EXD2, TUFT1, RNF11, FZD2, ITGA6, LRRC8E, ST6GALNAC5, MPZL1, FOXD1, FLNA, LARP6, DYSF, TUBB6, NCOA6,
HEBP1, NCS1, FAM13A, BACE1, SCRN3, SNX15, ZSCAN31, PAFAH1B1, PSTPIP2, UGGT2, NXN, LAMB1, ARPC5, CST3, THADA, TCFL5, FMR1, H2BC3, PLXNA1, FABP3, ULBP2, GALNT2, ADGRA3, MAP4K3, NME4,
MANSC1, BTBD8, STEAP1, DRC9, ANO10, IRX5, AGPAT4, RHOB, ACADS, BBS9, SLC66A1, CRY1, PAFAH2, SEC61A2, MAN1C1, DPYD, MAPRE3, PDLIM1, USP32, ADRA2B, C1QTNF1, MYO1B, TXNRD3, VPS54, DECR2,
TBC1D12, PPP4R1, RND3, SLC11A1, PGRMC2, SYNC

Gene set: RL
